abnormally decreased number of retinal cone cell
Xenopus tropicalis, Xenbase phenotype annotations

The presence of a reduced number of retinal cone cell.

Identifier: XPO:0131358
Synonyms: Reduced number of retinal cone cell

Genes whose perturbation gives this phenotype (1):
- mtnr1a (melatonin receptor 1A): CRISPR PMID:32792587
